Organism: Mus musculus
Source: Gene Ontology annotations
Aspect: biological process
Evidence codes: IMP mutant phenotype

Genes annotated directly (2):
- Ddo (D-aspartate oxidase): acts upstream of or within, IMP PMID:16525061
- P2rx1 (purinergic receptor P2X, ligand-gated ion channel, 1): acts upstream of or within, IMP PMID:10638758

Further genes annotated to more specific terms (11):
Acvr2a, Avpr1a, Klk14, Oprm1, Oxt, Oxtr, Serpina5, Serpine2, Svs3a, Tacr1, Tgm4

GO term: insemination
The introduction of semen or sperm into the genital tract of a female.
Identifier: GO:0007320
Parent terms: is a multi-organism reproductive process; is a multi-multicellular organism process; is a multicellular organismal reproductive process; part of copulation
Child terms with annotated genes: mating plug formation (3); sperm ejaculation (6); seminal clot liquefaction (2)
